Gene set: PMC8113490-41467 2021 23055 MOESM6 ESM.xlsx-Figure 6-Dn
Species: Homo sapiens
Database: Enrichr library Rummagene signatures
Study: PMC8113490
Set type: gene sets mined from supplementary tables of open-access papers
Resource: https://rummagene.com/

Labelled down (66):
- DDIT4 (DNA damage inducible transcript 4)
- KLK1 (kallikrein 1)
- GOLPH3L (golgi phosphoprotein 3 like)
- ARCN1 (archain 1 coat protein complex I subunit delta)
- AQP3 (aquaporin 3 (Gill blood group))
- COMMD2 (COMM domain containing 2)
- RFFL (ring finger and FYVE like domain containing E3 ubiquitin protein ligase)
- SLC38A11 (solute carrier family 38 member 11)
- CYP1B1 (cytochrome P450 family 1 subfamily B member 1)
- LMAN1L (lectin, mannose binding 1 like)
- P4HB (prolyl 4-hydroxylase subunit beta)
- LRP12 (LDL receptor related protein 12)
- GPR153 (G protein-coupled receptor 153)
- ATP2B4 (ATPase plasma membrane Ca2+ transporting 4)
- PWWP3B (PWWP domain containing 3B)
- TMEM184B (transmembrane protein 184B)
- SERINC2 (serine incorporator 2)
- TACC1 (transforming acidic coiled-coil containing protein 1)
- AK4 (adenylate kinase 4)
- ERN1 (endoplasmic reticulum to nucleus signaling 1)
- HPGD (15-hydroxyprostaglandin dehydrogenase)
- TTLL7 (tubulin tyrosine ligase like 7)
- LRRC8A (leucine rich repeat containing 8 VRAC subunit A)
- SLC9A1 (solute carrier family 9 member A1)
- MYOF (myoferlin)
- NEFH (neurofilament heavy chain)
- STARD3NL (STARD3 N-terminal like)
- ITCH (itchy E3 ubiquitin protein ligase)
- PLEKHA6 (pleckstrin homology domain containing A6)
- MME (membrane metalloendopeptidase)
- MARVELD2 (MARVEL domain containing 2)
- RTL8B (retrotransposon Gag like 8B)
- TMEM87B (transmembrane protein 87B)
- ARMC3 (armadillo repeat containing 3)
- PPL (periplakin)
- GFPT1 (glutamine--fructose-6-phosphate transaminase 1)
- TRPM8 (transient receptor potential cation channel subfamily M member 8)
- ORAI2 (ORAI calcium release-activated calcium modulator 2)
- ANK1 (ankyrin 1)
- MYO1G (myosin IG)
- FAM114A1 (family with sequence similarity 114 member A1)
- RTL8C (retrotransposon Gag like 8C)
- CASP7 (caspase 7)
- PUDP (pseudouridine 5'-phosphatase)
- SLC25A44 (solute carrier family 25 member 44)
- RTL8A (retrotransposon Gag like 8A)
- DTX1 (deltex E3 ubiquitin ligase 1)
- SLC16A3 (solute carrier family 16 member 3)
- KLHDC7A (kelch domain containing 7A)
- ARMC9 (armadillo repeat containing 9)
- LCP1 (lymphocyte cytosolic protein 1)
- FGD4 (FYVE, RhoGEF and PH domain containing 4)
- MYBPC1 (myosin binding protein C1)
- TSPAN1 (tetraspanin 1)
- SLC35B4 (solute carrier family 35 member B4)
- AK4P3 (adenylate kinase 4 pseudogene 3)
- ARHGAP26 (Rho GTPase activating protein 26)
- TGM2 (transglutaminase 2)
- TAPBP (TAP binding protein)
- KIF13B (kinesin family member 13B)
- PTGS1 (prostaglandin-endoperoxide synthase 1)
- ABCC4 (ATP binding cassette subfamily C member 4 (PEL blood group))
- SV2B (synaptic vesicle glycoprotein 2B)
- HSD17B14 (hydroxysteroid 17-beta dehydrogenase 14)
- FAM13C (family with sequence similarity 13 member C)
- GALNT10 (polypeptide N-acetylgalactosaminyltransferase 10)
